Organism: Homo sapiens
Source: Probes & Drugs

Targets (4):
- ACHE (acetylcholinesterase (Yt blood group)): biochemical pActivity 6.84
- KCNN2 (potassium calcium-activated channel subfamily N member 2): cellular pActivity 5.6
- KCNN3 (potassium calcium-activated channel subfamily N member 3): cellular pActivity 5.6
- KCNN1 (potassium calcium-activated channel subfamily N member 1): cellular pActivity 5.6

Compound: QUINDECAMINE
